Organism: Homo sapiens
Source: ChEA3 tissue library, skin
Content: genes co-expressed with the factor in samples of this tissue

Co-expressed genes (300):
TP53TG3C, AC133551.1, TP53TG3F, GRPEL2P2, UBE2V2P4, RP11-1007J8.1, RP11-530A18.1, E2F6P1, ZNF732, ARL2BPP3, RP11-12J10.3, QRSL1P3, IPPKP1, TP53TG3B, AL772307.1, CTC-412M14.6, METTL15P3, AC023491.2, ZCCHC7, RP11-340E6.1, SETP11, OR7E39P, RP11-417D4.1, HPD, MATR3,
BRD7P5, RP3-419C19.2, RP11-293D9.2, CEP57, DNAJC19P6, TASOR, TRIM13, RPL29P28, RP11-403I13.9, TGIF2-RAB5IF, ZNF121, LYPLA2P1, PARP16, CSTF3, STRBP, PHF3, RFC1, AC104304.4, RP11-588D3.1, SP4, CACNB2, RFX7, RPL35AP30, CTD-2643K12.1, ZNF146,
RP11-339B21.8, DCP2, SMC6, BTAF1, DDX17, HLTF, CEP70, WRN, OTUD6B, RP11-548K12.10, AC011753.6, FUBP1, PTH2, U2SURP, EPB41, RP11-1348G14.7, TRAPPC11, N4BP2, BTBD3, TPR, TOP2B, PDS5B, CIPC, ZFP82, POLA1,
RP11-290D2.5, MTARC1, C2orf66, PALS2, NKRF, PPM1A, RP11-66N5.2, DNAJA1P4, ZNF107, ZNF644, CTD-2616J11.11, ZNF587B, PTCD3, SDE2, SCAF8, RP5-967N21.7, ERHP1, CPSF6, AASDH, GINS3, RP11-618K16.4, ESCO1, CDC7, CXADR, ZDBF2,
RP6-99M1.1, RPL35AP32, CHD7, RP11-1094M14.1, STARD7, GPBP1, MAP3K4, CCSAP, HDAC2, RP11-111F5.2, FRS2, SP3, TIA1, COL21A1, BRWD1, BRAF, ZNF148, MED13, RP11-381E24.4, APPL1, TP53TG3, HMGN3, USP37, ZNF678, CGNL1,
RP11-175P13.3, RP3-509L4.3, AC018867.1, ZNF718, TRIM33, RP11-291L19.1, CCNJ, RP11-550I24.3, RBM22P13, ORC3, FTLP16, CTB-113I20.1, RAPGEF6, RHOU, MIS18BP1, HSD17B4, FNBP1L, ZNF462, TPP2, DPRXP3, PAPOLA, OFD1P15Y, DOCK3, ZNF711, VPS54,
APOBEC2, JMJD1C, GAL3ST1, RP11-22B23.2, NUBPL, RIF1, UBE3A, ORC2, AC008427.2, HNRNPU, RP11-158M2.6, PRR14L, ZNF770, RP11-428P16.2, TUT4, ZBTB33, SINHCAF, MDN1, ZNF525, TAF2, DENND11, NSD1, E2F5, ZC3H11A, ICE2,
KLHL23, RBM27, MRPL35, OGA, RPA2P2, MBTD1, RBM12B, ADAT2, SERBP1, LTN1, RP11-526I8.2, HLA-T, RP11-104G3.7, TMTC3, RP11-305F5.2, ATG2B, GRIP2, ARFGEF1, PRKX, PREX2, HMGB1, POU2F1, GPR27, PAIP2B, RP11-640N20.5,
SMAD5, PKP4P1, GGNBP1, MTX3, NUP155, RP11-702L6.1, UTS2B, ZNF91, RPRD1A, PLCZ1, TXLNG, ABCB7, LRBA, UBN2, RBM26, FAT3, PTPN13, RP11-456J20.1, AGTPBP1, C21orf91, BCLAF1P2, NAP1L1, OR7E154P, EIF4EBP2, USP9X,
RMP64, ALDH5A1, HLA-DPB2, PSIP1, PNISR, MSH6, RLF, MED23, MTF2, KLHL3, MED14, NRBF2P5, PRP4K, KIF16B, CHML, SET, RP11-73M18.11, G3BP1, ANKRD13C, MRE11, HMGCR, PPP1CC, SOWAHA, BRWD3, EXO1,
SF3B1, FAM184A, UBR5, RBMXL1, ZNF14, AC006028.11, SRSF10, ZNF138, MTRF1, RP11-77G22.2, NUCKS1, SERINC5, SMARCAD1, RNF138, BCLAF1, ZNF204P, CHD1, ASF1A, SUMO4, NAP1L3, CSDE1, QSER1, GLCE, SPDYE4, PDE7A,
MON2, AP000654.5, RFXAP, EIF4B, SMARCC1, CAND1, MYSM1, RPL39P36, TMED8, AHCYP4, PMS1, MED12L, PPA2, ALG6, RP11-139K1.2, OMA1, ZRANB2, CCDC127, ST13P16, ZNF326, AC114973.1, UBR3, DZIP3, COPS4, MTA3

Transcription factor: ZFP62 (ZFP62 zinc finger protein)
